Transcription factor: ZFHX2 (zinc finger homeobox 2)
Species: Homo sapiens
Database: ChEA3 tissue library, heart
Content: genes co-expressed with the factor in samples of this tissue

Co-expressed genes (300):
GLI2, KRT18, ZBTB39, NRP2, LSM12P1, DRC2, FOLR1, GPR19, BRPF3, CSNK2A2, RP11-501C14.7, BRAP, GPR50, NKX3-1, PPP1R10, GPR179, TET3, DCLRE1B, NPAS4, LYPD6, SENP1, RP11-8H2.1, RRM2, PRIM1, BTF3L4,
AFF2, NEMP1, SGPL1, CIT, RP11-567G24.1, ENO1P2, BNIP3P27, PSTK, BMPER, HASPIN, ALG8, PHGDH, SAP130, SLBP, EPHB2, POM121C, CBLN2, H2AZ1, AJUBA, INHBE, SLC6A2, RPS3AP34, RFWD3, RPS3AP43, ISL1,
ACTL8, ATP6V0A2, KLF3P1, SYT10, OTX1, ZSWIM6, SLC7A1, RP11-175P13.3, CEP72, RP5-864K19.6, LYPD6B, MARS1, VN1R81P, NUCLEOLINP1, RAN, PABPC1P1, LRRN1, SLC35B4, DUSP12, SKA1, SLC2A3, PRKD1, RP11-107F6.4, DPY19L2P5, HIC2,
MINAR1, NOS1AP, FSHR, RAD51AP1, JTBP1, FBXL14, CTC-421K24.1, CSRP2, USP42, STOX1, CREB3L2, ETV5, CYP2F2P, COL2A1, PSTPIP2, CHAMP1, SHMT2, RP11-62J1.3, RFC5, TP53I11, ZNF93, TRIM71, SCAF4, CASP2, ETV7,
CDC6, HMGXB4, RDH12, RIOK1, POM121, URB2, GINS1, SMARCD1, RHOA, FERMT1, DYNLL1, C1orf226, H2AC16, ZNF280B, ZNF473, DCDC2B, ZC4H2, PGLYRP4, INSM1, SPDL1, PIANP, DIAPH3, PABPC1, NCAPH, HACD3,
GLI3, DDX55, YTHDF1, DDIAS, TCF7L2, COPS7B, ARHGAP19-SLIT1, PSMC3IP, ASIC1, CYB5R2, CDK4, RPS6P25, NUP214, APEX1, CSRNP2, OR7E7P, CHST11, TBP, CTCF, ELAPOR2, ALX1, SP1, PAICS, ZNF134, FAM167A,
DHFRP1, EP400, PHC1P1, RP11-792A8.3, MREG, ARL4C, PLAGL2, PRDM1, PSAT1, KIF4A, RSL24D1P8, RNF34, ZSCAN25, HNRNPUL1, AMER3, ENPP7P5, ZSCAN22, POLR3B, CCDC77, NEO1, CBX5, KMT2D, RAB39B, RP11-697E2.7, AAAS,
RP11-8P13.1, AC008264.4, CHEK1, WFDC2, CTTNBP2, LEF1, PCK2, TMEM88, ANKRD61, DLEU7, ODC1, CSE1L, TBX4, PLEKHA8P1, SLFNL1, SPRING1, AGKP1, UGT3A2, DLG5, STAC, SIMC1, POLR3C, SLC16A9, NBR2, MASTL,
PIP5K1A, ESPL1, IKZF4, PNN, ARSDP1, FAM89A, TBL1Y, AADAT, RPS12P27, NHLH1, RP11-129B9.1, POLE, CYP2T1P, RFC3, NKAIN1, RP11-551G24.2, ANKRD11, MAT2A, HLCS, PRSS1, RPL6, CDC25A, E2F3, PSPC1, NUP50,
HJURP, JADE3, AC009014.3, NOL4, FBXW8, GRHL2, SRSF3, CCNJ, DCAKD, RP11-627K11.3, VAC14, ASS1P12, GGT3P, SRSF2, ARID1A, RNFT2, INA, RPL36AP15, CACNG4, VANGL2, FAM234B, DTL, AP000563.2, RNF4, TXNP5,
SINHCAF, MCM10, LRIG3, RP11-694I15.7, FGD6, KDM6A, NUCLEOLIN, EIF2B1, LAMA1, EZH2, ITLN2, USP14, DTYMK, HEATR6, HS3ST5, EXO1, ATXN2L, LARP1, LANCL2, ELOF1, TTLL4, SDK2, TIMELESS, PCNPP1, DADB-127H9.10,
DNAH10, SKA3, POTEI, CDCA3, SMARCA4, STIL, ZNF695, FAM241B, ISG20L2, RP11-615I2.3, RP11-589M4.4, FOXF2, KIF23, CDC45, SEPTIN3, TULP3, UTP4, SLC5A7, BAZ1B, DDX18, TMBIM6, MED1, RP4-800M22.2, FADS1, SEC61A2
